Gene list: TG(14:0/22:5(7Z,10Z,13Z,16Z,19Z)/20:2n6)
Species: Homo sapiens
Database: Harmonizome dataset HMDB Metabolites of Enzymes
Link: http://www.hmdb.ca/metabolites/HMDB42888
Set type: metabolite
Association: protein-metabolite associations by manual literature curation
Measurement: association by literature curation

Genes (34):
MOGAT2 LIPG MGLL APOE CES1 CPT2 P4HB CPT1B APOA5 APOC3 LIPC DGAT2 MOGAT3 PNLIPRP1 PNPLA3 LIPE DGAT1 APOA4 LIPF CPT1A SLC27A1 APOB LIPA MTTP CD36
PNLIP MOGAT1 APOA1 PLB1 LPL PNLIPRP2 PNPLA4 CEL CETP
